pectoral fin radial
Danio rerio, ZFIN single-gene phenotypes, by affected structure or process

Radial which develops from the pectoral fin endoskeletal disc, supports the pectoral lepidotrichia or fin rays and connects the lepidotrichia with the primary pectoral girdle.

Identifier: ZFA:0001586
Synonyms: pectoral fin radials
Parent terms: is a radial; part of pectoral fin skeleton
Child terms with annotated genes: pectoral fin proximal radial (1); pectoral fin distal radial (2)
Aspect: zebrafish anatomy

Genes whose perturbation gives this phenotype (3):
- waslb (WASP like actin nucleation promoting factor b): (decreased length) waslb<dmh22/+> ZDB-PUB-210207-10
- vav2 (vav guanine nucleotide exchange factor 2): (decreased amount) vav2<ty127/+> ZDB-PUB-970108-4
- b3galt6 (beta-1,3-galactosyltransferase 6): (malformed) b3galt6<cmg20/cmg20> ZDB-PUB-201229-37; (decreased size) b3galt6<cmg20/cmg20> ZDB-PUB-201229-37; (fused with pectoral fin radial) b3galt6<cmg20/cmg20> ZDB-PUB-201229-37

Further genes annotated to more specific terms (2):
gdf5, edar
